PD119217
Homo sapiens, Probes & Drugs

Targets (4):
- PRMT1 (protein arginine methyltransferase 1): biochemical pActivity 4.9; cellular pActivity 4.69
- EP300 (EP300 lysine acetyltransferase): biochemical pActivity 4.86
- PRMT6 (protein arginine methyltransferase 6): biochemical pActivity 4.41
- PRMT3 (protein arginine methyltransferase 3): biochemical pActivity 5.15
